positive regulation of protein polymerization
Homo sapiens, Harmonizome dataset GO Biological Process Annotations 2015

Any process that activates or increases the frequency, rate or extent of the process of creating protein polymers. (Gene Ontology, GO_0032273)

Link: http://amigo.geneontology.org/amigo/term/GO:0032273
Set type: biological process

Genes (72):
- ACTR2 (actin related protein 2)
- ACTR3 (actin related protein 3)
- ACTR3B (actin related protein 3B)
- ACTR3C (actin related protein 3C)
- ALOX15 (arachidonate 15-lipoxygenase)
- APC (APC regulator of Wnt signaling pathway)
- ARF6 (ARF GTPase 6)
- ARL2 (ARF like GTPase 2)
- ARPC1A (actin related protein 2/3 complex subunit 1A)
- ARPC1B (actin related protein 2/3 complex subunit 1B)
- ARPC2 (actin related protein 2/3 complex subunit 2)
- ARPC3 (actin related protein 2/3 complex subunit 3)
- ARPC5 (actin related protein 2/3 complex subunit 5)
- ARPC5L (actin related protein 2/3 complex subunit 5 like)
- BAG4 (BAG cochaperone 4)
- BAIAP2L1 (BAR/IMD domain containing adaptor protein 2 like 1)
- C15orf62 (chromosome 15 open reading frame 62)
- CARMIL1 (capping protein regulator and myosin 1 linker 1)
- CAV3 (caveolin 3)
- CCL11 (C-C motif chemokine ligand 11)
- CCL21 (C-C motif chemokine ligand 21)
- CCL24 (C-C motif chemokine ligand 24)
- CCL26 (C-C motif chemokine ligand 26)
- CCR7 (C-C motif chemokine receptor 7)
- CDC42EP1 (CDC42 effector protein 1)
- CDC42EP2 (CDC42 effector protein 2)
- CDC42EP3 (CDC42 effector protein 3)
- CDC42EP4 (CDC42 effector protein 4)
- CDC42EP5 (CDC42 effector protein 5)
- CDKN1B (cyclin dependent kinase inhibitor 1B)
- CLIP1 (CAP-Gly domain containing linker protein 1)
- CSF3 (colony stimulating factor 3)
- CTTN (cortactin)
- DLG1 (discs large MAGUK scaffold protein 1)
- EVL (Enah/Vasp-like)
- FER (FER tyrosine kinase)
- FES (FES proto-oncogene, tyrosine kinase)
- FMN1 (formin 1)
- GRB2 (growth factor receptor bound protein 2)
- GSN (gelsolin)
- HCK (HCK proto-oncogene, Src family tyrosine kinase)
- ICAM1 (intercellular adhesion molecule 1)
- IQGAP2 (IQ motif containing GTPase activating protein 2)
- JMY (junction mediating and regulatory protein, p53 cofactor)
- KIRREL1 (kirre like nephrin family adhesion molecule 1)
- MAP3K1 (mitogen-activated protein kinase kinase kinase 1)
- MAPT (microtubule associated protein tau)
- MLST8 (MTOR associated protein MLST8)
- MTOR (mechanistic target of rapamycin kinase)
- NCK1 (NCK adaptor protein 1)
- NCK2 (NCK adaptor protein 2)
- NCKAP1L (NCK associated protein 1 like)
- NPHS1 (NPHS1 adhesion molecule, nephrin)
- PFN1 (profilin 1)
- PFN2 (profilin 2)
- PRKCE (protein kinase C epsilon)
- PSRC1 (proline and serine rich coiled-coil 1)
- PTK2B (protein tyrosine kinase 2 beta)
- PYCARD (PYD and CARD domain containing)
- RAC1 (Rac family small GTPase 1)
- RGS2 (regulator of G protein signaling 2)
- RICTOR (RPTOR independent companion of MTOR complex 2)
- SCIN (scinderin)
- SLAIN2 (SLAIN family member 2)
- SPIRE1 (spire type actin nucleation factor 1)
- SPIRE2 (spire type actin nucleation factor 2)
- TENM1 (teneurin transmembrane protein 1)
- TPPP (tubulin polymerization promoting protein)
- TRIM27 (tripartite motif containing 27)
- VASP (vasodilator stimulated phosphoprotein)
- VIL1 (villin 1)
- WASHC1 (WASH complex subunit 1)
